# ZNF653 (zinc finger protein 653)

Organism: Homo sapiens
Source: ChEA3 tissue library, endocrine glands
Content: genes co-expressed with the factor in samples of this tissue

Co-expressed genes (300):
CEP131 PEX14 KRABD3 MAP7D1 RIBC1 ZNF777 FUBP3 PRRG2 CCDC9 PES1 DDX23 RAPGEFL1 MAST2 DCAF15 TMEM151A DAZAP1 STX19 CCAR2 CBLC CNTROB CASC3 INO80B ODAM CNOT3 CLASRP
DNAJA2 GTF2F1 CRYZ KEAP1 NCAPH2 PARD6A AURKC ZNF622 ZDHHC1 PPP1R12C DAPK3 SH3BP5L ASIP ATP6V0C TOR1AIP1 TRIP6 TBL3 RASL10A RAP1A MBD2 CCDC61 CATSPER3 SRRT CCDC136 CSDE1
ZMYND15 GOLGA8K CHD3 MARK4 MAGOH CCDC47 VPS37D DDX54 SELENOV THPO WDR38 RBM11 AC002310.11 CMTR1 SPMIP6 CLEC5A EFNA3 GET3 STYK1 C9orf43 XAB2 GPSM1 BAG3 UBE2M PRKCSH
GATA2 CBFB PPP6R1 CACNG6 ZNF513 SSRP1 ALDH3A1 MIR1199 TAC1 ART5 TMEM59 IFT54 FIP1L1 RPS16 EIF4G1 RGS7 CTC-260E6.2 NELFB GLRA4 MYH15 SAFB HNRNPUL2-BSCL2 MAPKAPK2 SPATA9 CANX
C11orf52 PRCC CIZ1 SPEF1 RP5-874C20.8 GAL3ST1 SLC5A11 U2AF2 CRHR2 DDRGK1 WBP2 CYP3A7-CYP3A51P ZNF30 PROC MARK2 DRC10 ZNF446 CFAP61 ZNF282 SCAF1 ARFIP1 CSNK1G2 PCGF2 FLNC NPM2
RP11-443P15.2 SBK3 SH2D4B PPP1R3F RP11-296A16.1 TDRD7 RETREG1 VASP HS3ST6 DBX2 PMF1-BGLAP TNNT1 SZRD1 ZHX1-C8orf76 RP3-369A17.6 CTD-2026G22.1 MMP27 TAB1 CTNNBL1 MYL2 UPF2 TLE5 KCNH8 KLHDC9 YBX3
SGTA RP1-130H16.18 SMARCA4 XPNPEP2 TNNT3 SLN ALKBH2 RASGEF1C MACROH2A1 TSKS EIF1 PCYT2 USP39 DHRS13 ZFPM1 TRDN ARPC4-TTLL3 FKBP8 HMCES NPAS1 NAA50 GLI1 SPAG1 CTD-2027I19.2 GLS2
SNAPC4 NOP9 KRI1 TOM1 HCN3 DYRK1B TBC1D22B CCDC181 SAE1 AIMP1 ATP13A1 TAS2R14 ASGR2 CILP2 AXIN1 CAP2 REPIN1 SPTBN4 KLHL17 LARP4P TNNI2 HSPA4 SHB ADAM15 C10orf90
ABL1 EWSR1 C1orf87 DTX2P1 TULP2 RHOA HNRNPDL TMEM54 JAKMIP1 STK25 AMPD1 OPN4 MAPRE3 CES1P1 THOP1 POLRMT ANXA11 LIG1 NECTIN2 DHX40 ZDHHC7 ANKDD1B MSANTD3-TMEFF1 BFSP1 SYMPK
GIT1 DHRS7C TRMT2A CAST TBKBP1 DDX24 ZFP91-CNTF PAF1 LMTK1 SERPINF2 STS RP11-343C2.11 SH2D2A IL15RA PELP1 MAT2B VIP LRRC45 RFX1 TRIP10 LMTK3 ASB14 LSM14B ATG16L1 AKAP8
COL4A6 DCAF6 TRIM28 NDOR1 MIOS NAA80 ZBTB7B HYI ZNF316 ZMAT2 GSTM1 ESRRA MMP17 THRAP3 CNOT12 TRPM5 CTU1 DNAI1 ZKSCAN8P1 ACTN2 PIAS3 NRG2 SEL1L2 MEF2D FAM171A2
RP11-169K16.8 NRGN IL18RAP SCRIB GAK SCAF4 ANGPTL8 LOC102724594 FGD1 RHOT2 PTPRA NT5C3AP1 PHOSPHO2 CXXC1 FBRS KIF1C ZNF467 FUS NCOR2 LGI4 IRX6 ATN1 DBN1 DDX41 MFN2
